vitamin d metabolic process
Homo sapiens, Harmonizome dataset GO Biological Process Annotations

The chemical reactions and pathways involving vitamin D, any of a group of related, fat-soluble compounds that are derived from delta-5,7 steroids and play a central role in calcium metabolism. Specific forms of vitamin D include calciferol (ergocalciferol; vitamin D2) and cholecalciferol (calciol; vitamin D3). (Gene Ontology, GO_0042359)

Link: http://amigo.geneontology.org/amigo/term/GO:0042359
Set type: biological process
Association: gene-biological process associations from curated gene annotations
Measurement: association by literature curation

Genes (12):
CYP2R1, CYP3A4, LRP2, CYP24A1, LGMN, GC, CYP1A1, CYP27A1, FGF23, CUBN, CYP11A1, CYP27B1
